Organism: Homo sapiens
Source: Gene Ontology annotations
Aspect: cellular component
Evidence codes: NAS non-traceable author statement

Genes annotated directly (2):
- PDP1: part of, NAS PMID:6293549
- PDPR: part of, NAS PMID:6293549

GO term: pyruvate dehydrogenase (lipoamide) phosphatase complex
A complex of a regulatory and catalytic subunit that catalyzes the dephosphorylation and concomitant reactivation of the alpha subunit of the E1 component of the pyruvate dehydrogenase complex.
Identifier: GO:0045253
Parent terms: is a protein serine/threonine phosphatase complex; part of cytoplasm
